Organism: Homo sapiens
Source: miEAA, miRTarBase mature

microRNAs (4):
- hsa-miR-3606-5p
- hsa-miR-4538
- hsa-miR-3185
- hsa-miR-4453

microRNA set: COX11P1
